Drug targets in DrugBank (Homo sapiens), target genes, then the drug

PTK2: CEP-37440
PTK2: Defactinib
PTK2: GSK2256098
PTK2: VS-4718
PTK2B: 4-{[4-{[(1R,2R)-2-(dimethylamino)cyclopentyl]amino}-5-(trifluoromethyl)pyrimidin-2-yl]amino}-N-methylbenzenesulfonamide
PTK6, KDR, RET, TEK, VEGFA, EGFR: Vandetanib
PTPN1: (3R)-METHYLCARBAMOYL-7-SULFOAMINO-3,4-DIHYDRO-1H-ISOQUINOLINE-2-CARBOXYLIC ACID BENZYL ESTER
PTPN1: (4-{(2S)-2-[(tert-butoxycarbonyl)amino]-3-methoxy-3-oxopropyl}phenyl)methaneseleninic acid
PTPN1: (4S)-5-[[(2S)-1-[[(2S)-1-Amino-3-[4-[difluoro(phosphono)methyl]phenyl]-1-oxopropan-2-yl]amino]-3-[4-[difluoro(phosphono)methyl]phenyl]-1-oxopropan-2-yl]amino]-4-benzamido-5-oxopentanoic acid
PTPN1: 1,2,5-THIADIAZOLIDIN-3-ONE-1,1-DIOXIDE
PTPN1: 1-METHYL-3-PHENYL-1H-PYRAZOL-5-YLSULFAMIC ACID
PTPN1: 2-(Oxalyl-Amino)-4,5,6,7-Tetrahydro-Thieno[2,3-C]Pyridine-3-Carboxylic Acid
PTPN1: 2-(Oxalyl-Amino)-4,7-Dihydro-5h-Thieno[2,3-C]Pyran-3-Carboxylic Acid
PTPN1: 2-(Oxalyl-Amino)-4,7-Dihydro-5h-Thieno[2,3-C]Thiopyran-3-Carboxylic Acid
PTPN1: 2-(Oxalyl-Amino)-Benzoic Acid
PTPN1: 2-[(7-HYDROXY-NAPHTHALEN-1-YL)-OXALYL-AMINO]-BENZOIC ACID
PTPN1: 2-[{4-[(2S)-2-{[(Allyloxy)carbonyl]amino}-3-({4-[3-hydroxy-2-(methoxycarbonyl)phenoxy]butyl}amino)-3-oxopropyl]phenyl}(carboxycarbonyl)amino]benzoic acid
PTPN1: 2-{[4-(2-Acetylamino-2-pentylcarbamoyl-ethyl)-naphthalen-1-YL]-oxalyl-amino}-benzoic acid
PTPN1: 3-(3,5-Dibromo-4-Hydroxy-Benzoyl)-2-Ethyl-Benzofuran-6-Sulfonic Acid (4-Sulfamoyl-Phenyl)-Amide
PTPN1: 3-(3,5-Dibromo-4-Hydroxy-Benzoyl)-2-Ethyl-Benzofuran-6-Sulfonic Acid Dimethylamide
PTPN1: 3-(3,5-Dibromo-4-Hydroxy-Benzoyl)-2-Ethyl-Benzofuran-6-Sulfonic Acid [4-(Thiazol-2-Ylsulfamoyl)-Phenyl]-Amide
PTPN1: 3-(4-{2-[2-(2-bromo-acetylamino)-ethyldisulfanyl]-ethylcarbamoyl}-cyclohexylcarbamoyl)-pyrazine-2-carboxylic acid
PTPN1: 3-(CARBOXYMETHOXY)THIENO[2,3-B]PYRIDINE-2-CARBOXYLIC ACID
PTPN1: 3-(Oxalyl-Amino)-Naphthalene-2-Carboxylic Acid
PTPN1: 4-BROMO-3-(CARBOXYMETHOXY)-5-(4-HYDROXYPHENYL)THIOPHENE-2-CARBOXYLIC ACID
PTPN1: 4-BROMO-3-(CARBOXYMETHOXY)-5-PHENYLTHIOPHENE-2-CARBOXYLIC ACID
PTPN1: 4-BROMO-3-(CARBOXYMETHOXY)-5-[3-(CYCLOHEXYLAMINO)PHENYL]THIOPHENE-2-CARBOXYLIC ACID
PTPN1: 4-Carbamoyl-4-{[6-(Difluoro-Phosphono-Methyl)-Naphthalene-2-Carbonyl]-Amino}-Butyric Acid
PTPN1: 4-PHOSPHONOOXY-PHENYL-METHYL-[4-PHOSPHONOOXY]BENZEN
PTPN1: 4-[3-(dibenzylamino)phenyl]-2,4-dioxobutanoic acid
PTPN1: 4-[[(2S)-1-[[6-[(1-Amino-1-oxo-3-sulfanylpropan-2-yl)amino]-6-oxohexyl]amino]-3-[4-[difluoro(phosphono)methyl]phenyl]-1-oxopropan-2-yl]amino]-3-[[2-[4-[difluoro(phosphono)methyl]phenyl]acetyl]amino]-4-oxobutanoic acid
PTPN1: 5-(2-Fluoro-5-{(1E)-3-[3-hydroxy-2-(methoxycarbonyl)phenoxy]-1-propen-1-yl}phenyl)-1,2-oxazole-3-carboxylic acid
PTPN1: 5-(3-HYDROXYPHENYL)ISOTHIAZOL-3(2H)-ONE 1,1-DIOXIDE
PTPN1: 5-(3-{3-[3-HYDROXY-2-(METHOXYCARBONYL)PHENOXY]PROPENYL}PHENYL)-4-(HYDROXYMETHYL)ISOXAZOLE-3-CARBOXYLIC ACID
PTPN1: 5-(4-CHLORO-5-PHENYL-3-THIENYL)-1,2,5-THIADIAZOLIDIN-3-ONE 1,1-DIOXIDE
PTPN1: 5-(4-METHOXYBIPHENYL-3-YL)-1,2,5-THIADIAZOLIDIN-3-ONE 1,1-DIOXIDE
PTPN1: 5-[3-(BENZYLAMINO)PHENYL]-4-BROMO-3-(CARBOXYMETHOXY)THIOPHENE-2-CARBOXYLIC ACID
PTPN1: 6-(DIFLUORO-PHOSPHONO-METHYL)-NAPHTHALENE-2-CARBOXYLIC ACID
PTPN1: 6-(Oxalyl-Amino)-1h-Indole-5-Carboxylic Acid
PTPN1: 7-(1,1-Dioxo-1h-Benzo[D]Isothiazol-3-Yloxymethyl)-2-(Oxalyl-Amino)-4,7-Dihydro-5h-Thieno[2,3-C]Pyran-3-Carboxylic Acid
